# alphav-beta3 integrin-HMGB1 complex

Organism: Homo sapiens
Source: Gene Ontology annotations
Aspect: cellular component
Evidence codes: IDA direct assay

A protein complex that consists of an alphav-beta3 integrin complex bound to high mobility group box 1 protein.

Genes annotated directly (3):
- ITGAV (integrin subunit alpha V): part of, IDA PMID:20826760
- ITGB3 (integrin subunit beta 3): part of, IDA PMID:20826760
- HMGB1 (high mobility group box 1): part of, IDA PMID:20826760

Identifier: GO:0035868
Synonyms: alphav-beta3 integrin-high mobility group box 1 complex
Parent terms: is a plasma membrane protein complex
